# 1-phosphatidyl-1D-myo-inositol 3,5-bisphosphate metabolic process

Organism: Gallus gallus
Source: Gene Ontology annotations
Aspect: biological process
Evidence codes: IBA biological aspect of ancestor; IEA electronic annotation

The chemical reactions and pathways involving 1-phosphatidyl-1D-myo-inositol 3,5-bisphosphate.

Genes annotated directly (3):
- VAC14 (Vac14, PIKFYVE complex component): involved in, IEA
- PIKFYVE (phosphoinositide kinase, FYVE-type zinc finger containing): involved in, IBA; IEA
- FIG4 (FIG4 phosphoinositide 5-phosphatase): involved in, IEA

Identifier: GO:1903100
Synonyms: 1-phosphatidyl-1D-myo-inositol 3,5-bisphosphate metabolism
Parent terms: is a glycerophospholipid metabolic process
